GO term: phosphatidylinositol-3-phosphate binding
Species: Candida parapsilosis CDC317
Database: Gene Ontology annotations
Description: Binding to phosphatidylinositol-3-phosphate, a derivative of phosphatidylinositol in which the inositol ring is phosphorylated at the 3' position.
Identifier: GO:0032266
Synonyms: phosphatidylinositol 3-phosphate binding; PtdIns-3-P binding
Parent terms: is a phosphatidylinositol phosphate binding
Aspect: molecular function
Evidence codes: IEA electronic annotation

Genes annotated directly (1):
- VPS36 (ESCRT-II subunit protein): enables, IEA
